Organism: Homo sapiens
Source: ChEA3 tissue library, endocrine glands
Content: genes co-expressed with the factor in samples of this tissue

Co-expressed genes (300):
MMP21 ALG1L11P KIR2DP1 ALG1L10P RHOXF1P3 RP4-761I2.5 OR52A4P RP11-54D18.4 OR4K3 VDAC3P1 RPL7AP57 RPL6P9 KRT18P61 RPL21P112 SMIM18 PTTG3P RP11-182N22.7 RP11-734E19.1 RP11-489M13.1 AC007899.3 RP11-38G5.3 KIF4B HNRNPA1P64 PPIAP10 ZNF807P
HCRTR2 RPL5P26 RPL23AP89 RPA2P3 RP11-129H15.1 PDCL3P1 BTF3P4 RPL31P35 RP11-219I21.1 DYNLL1P2 SNRPEP5 SNRPEP3 RPL37P25 RP11-489C13.1 AC009963.6 RPL21P116 RPS27P26 RP11-23B7.4 SLC9B1P3 RP11-363I22.3 ATP6V0E1P2 RP3-455H14.1 RP11-719L21.1 RP11-445P17.5 HMGB1P16
C1DP5 GCSHP4 AC004066.2 CTB-2L9.1 RP1-6P5.2 RP11-93L14.1 RP1-273G13.2 PKP4P1 RP11-402L1.12 AC105402.3 CROCCP1 RPL30P5 HNRNPDP1 RPS20P21 TBC1D3JP TMPRSS11A RBISP2 NUFIP1P1 RP11-697H10.1 RP4-566D2.1 AC006116.13 CIB4 RPL31P3 RP11-166N6.3 VPS26AP1
RP11-778J16.2 RP11-395L14.17 RP1-49C23.1 RPL22P22 NAT1 RP11-611O2.2 ADIPOR1P2 XXBAC-BPG34I8.3 RPSAP27 EPCIP RPS26P52 RP11-810D13.1 OR7E125P S100Z GAPDHP27 BTF3P5 RP11-3K24.2 PHB1P8 AC002069.5 CTC-463N11.1 OR4A49P KLF3P1 RPL12P19 PIGFP1 RP11-512F24.1
AC010894.4 RPL7L1P8 PABPC1P8 RPL7AP15 RPS12P23 RP11-332O19.2 RPL23AP47 AC007618.3 RP11-744D14.1 AC097711.1 ATP5MC1P4 RP13-88F20.1 CCT5P2 CTC-209L16.1 ADAM1A VDAC1P2 TOMM20L IGLV5-52 PDCL3P5 RPL21P65 RPS10P20 KB-1247B1.1 HMGB2P1 LSM3P2 RPL7P46
RP11-597K23.1 RP11-841C19.1 RP5-1174J21.2 RPL21P2 RP11-561C5.4 RP11-54D18.2 UBE2C FAM86MP ATP5PBP3 RPS20P24 RAD1P1 EIF4A2P1 NCAPGP2 CTC-458A3.1 GTF2IP23 RPLP1P13 CDK1 HNRNPA1P59 ART1 TROAP HMGN2P35 HMGB2 TOX4P1 NF1P9 NACAP8
RP11-488C13.1 CYP4A11 CDC42P3 PBK NACAP5 RUMY1 RP11-51F16.9 SETSIP NLRP13 TEX56P DNAJA1P2 CTD-3131K8.1 RP11-417L14.1 RP5-1052I5.2 TMSB15A CKAP2 RPS24P6 CFAP96 UBE2T AC020983.5 AC016549.1 HSPA8P4 RPRM PTPRVP CCNB1
HMGN2P20 ZNF582 CDKN3 ARL6IP1P2 HSPA8P18 RP4-796I17.5 RPL34P26 MZT1 BRME1 HMGN2P31 RP3-382I10.7 RPL36AP21 RPL7P27 AP000866.1 CPO RP11-731J8.1 RPL23AP20 KPNA2 RPSAP39 RP11-612J15.3 CTD-2193P3.1 RP3-477M7.5 CACYBPP1 PRR9 AC005795.1
RPL5P20 AC013404.1 MAGEA4 RPL35P3 AC007238.1 AC013429.5 RP11-165N19.2 RP11-777B9.1 PSMC1P8 TMEM14A CKAP2L RP11-697N18.1 NANOGP8 SLC24A5 RP11-401E9.3 RP11-488L18.1 RP11-20L24.1 CENPA OSTCP4 TPT1P6 HSPE1P7 GOLGA6L10 VSNL1 RP11-317N8.4 IL1R2
RP11-214N15.5 RP3-445O10.1 HNRNPA1P45 RPL13AP23 FRG1DP CKS1B NT5DC4 DPY19L2P4 HNRNPA1P55 RP11-58A11.2 NPM1P41 RPL21P3 RALYL NUF2 TMA16P1 CFAP73 HMMR CTB-134H23.2 RP11-851M3.1 ATP5PDP1 PPIAP7 TRMT11 CDCA3 AKNAD1 DLGAP5
ATP5PDP2 MED7 RP11-341D18.6 TIMCCP1 CREM RP11-757H14.2 CKS2 ASNSD1 SRR LDHAP5 ZNF501 AC087650.1 ALOX12P1 MTND2P8 RP11-713C19.2 NDUFB5P1 CCKBR SPIN2A RP11-83J16.3 AMY2A RPL27AP MIP RP11-152C15.1 RP11-1036F1.1 PGK2
HMGB1P11 CAMK2N2 RP11-114H23.3 METAP1D RPS3AP4 TMA16P2 TMEM26 MXD3 RPL23P2 PRH1-PRR4 RPL7P48 PIGF AP000275.65 PLA2G1B RP5-878I13.1 TRIM60 RP11-312J18.3 NUSAP1 RUMY4 RNF216P1 RP11-466F5.9 HPCA ATP23 TIMM8A RP1-81D8.4

Transcription factor: ZKSCAN4 (zinc finger with KRAB and SCAN domains 4)
